facioscapulohumeral muscular dystrophy 3
Xenopus tropicalis, Alliance of Genome Resources disease annotations

A facioscapulohumeral muscular dystrophy characterized by adult onset of proximal muscle weakness affecting the face, neck, scapular muscles, and upper and lower limbs that has material basis in the combination of a homozygous mutation in the LRIF1 gene on chromosome 1p13 and presence of a haplotype on chromosome 4 that is permissive for DUX4 expression.

Identifier: DOID:0060917
Synonyms: facioscapulohumeral muscular dystrophy 3, digenic; facioscapulohumeral muscular dystrophy type 3; FSHD3
Parent terms: is a digenic disease; is a facioscapulohumeral muscular dystrophy
Evidence codes: IEA electronic annotation

Associated genes (1):
- lrif1 (ligand dependent nuclear receptor interacting factor 1): implicated via orthology, IEA based on LRIF1 (Hsa)
